Itsn1
Mus musculus, miEAA, miRTarBase mature

microRNAs (21):
- mmu-miR-3065-5p
- mmu-miR-329-3p
- mmu-miR-340-5p
- mmu-miR-1906
- mmu-miR-377-3p
- mmu-miR-494-3p
- mmu-miR-503-5p
- mmu-miR-3106-5p
- mmu-miR-1194
- mmu-miR-1195
- mmu-miR-3089-5p
- mmu-miR-546
- mmu-miR-667-3p
- mmu-miR-5110
- mmu-miR-362-3p
- mmu-miR-24-3p
- mmu-miR-149-5p
- mmu-miR-1188-5p
- mmu-miR-3082-5p
- mmu-miR-1224-5p
- mmu-miR-7b-5p
